mitochondrial electron transport, ubiquinol to cytochrome c
Bos taurus, Gene Ontology annotations

The transfer of electrons from ubiquinol to cytochrome c that occurs during oxidative phosphorylation, mediated by the multisubunit enzyme known as complex III.

Identifier: GO:0006122
Parent terms: is a aerobic electron transport chain; part of mitochondrial ATP synthesis coupled electron transport
Aspect: biological process
Evidence codes: IBA biological aspect of ancestor; IDA direct assay; IEA electronic annotation; ISS sequence or structural similarity

Genes annotated directly (3):
- CYTB (cytochrome b): involved in, IDA PMID:1327781; IBA; IEA
- UQCC3 (ubiquinol-cytochrome c reductase complex assembly factor 3): involved in, ISS; IBA; IEA
- UQCR11 (ubiquinol-cytochrome c reductase, complex III subunit XI): involved in, IEA

Genes annotated directly: involved in, IBA (4):
UQCRFS1, CYCT, CYCS, CYC1

Genes annotated directly: involved in, IEA; IBA (4):
UQCR10 UQCRB UQCRH UQCRQ
